Elevated CSF argininosuccinic acid concentration
Homo sapiens, Human Phenotype Ontology gene annotations

Concentration of argininosuccinic acid in the cerebrospinal fluid (CSF) above the upper limit of normal.

Identifier: HP:0034734
Synonyms: Argininosuccinic acid high in CSF
Parent terms: is a Abnormal CSF amino acid concentration

Genes with this phenotype in their diseases (1):
- ASL (argininosuccinate lyase): argininosuccinic aciduria (OMIM:207900, 3/3)
